H3K4me3_CD4+ CD25- Th Primary Cells
Homo sapiens, Harmonizome dataset Roadmap Epigenomics Histone Modification Site Profiles

Set type: histone modification site profile
Association: gene-histone modification site profile associations by modification of histone near gene in cell or tissue
Measurement: histone DNA-binding by ChIP-seq

Genes (2162):
HSD17B7P2 INTS6 GMEB2 HYKK HDHD5-AS1 EIF2S3 BDNF-AS CEP76 DTNB DGCR6 HSPA5 CHRAC1 INTS8 C1QTNF2 COA1 CRELD1 HTR7 CCDC144BP DPP9 GPAM CCDC74A FBXO38 DHX34 CHDH CEP41
CASC3 EXOSC1 CMPK1 ARL1 ENTPD2 AP2A1 GPAT3 ADORA2B ARFRP1 NIPSNAP2 CA2 ACP1 HMGCL IL13RA1 ACOT7 CAMK2D CNOT6 BOK-AS1 CAMTA1 ACVR1 ANKLE1 CCNG2 CENPK CFAP95 ELAC2
CCDC136 ELOVL4 FAM227B BIN1 DENND5A GJB2 FAM135A FAM218A CHCHD2 DNTTIP2 SHISAL2A FOXP2 ARHGEF37 AP3M1 DNMBP CENPT AGBL2 EMG1 EFHC1 IPMK CCDC88A DROSHA IDH3B FAM24B-CUZD1 CCDC159
GAREM1 ANKEF1 WASHC2C H2AC14 CAND2 COMMD10 HP1BP3 ABCD4 GALNT4 COPB1 EEF1E1-BLOC1S5 HSPE1-MOB4 GPR180 BBS4 CAGE1 GNA14 GSTP1 CHST3 CCDC24 GHSR CCDC57 ATG14 ESR2 CEP70 C14orf119
ZNF473CR DNAJC24 TEDC2 HMGB1 CPED1 IBTK BST2 COA3 CRIM1 BUD13 IMPA1 DLST HERC1 VPS26C INF2 CETN2 DNAJC10 CAMKMT DSN1 HLTF CENPF EXOSC3 FLNC EMC4 HMBOX1
GDAP2 HEATR6 ERICH6 C9orf43 CFAP68 ENG BLOC1S5-TXNDC5 DHX35 DNAAF8 CEP104 DDX46 EPS8 COL25A1 CHAMP1 GMFB BICD1 HECTD3 ANXA5 AXDND1 ERI3 FBXW9 FLCN ARHGEF18 ADSL GBGT1
IL3RA ENKD1 FUNDC1 CASTOR1 AIM2 EAF1 CCDC85A BORCS7-ASMT EIF4E1B ATP6V1H IGSF9 CCDC74B FBXO11 BRMS1L GPR37 HARS2 CHD9 CENPH INGX IMPA2 HSPA13 ATAD1 IAH1 HPGD DBI
DPH3 GTF2H3 ACVR1B EOLA1 CLDN23 ANGEL2 FANCL DYSF ASCC2 COG7 DERL2 HDGFL2 CHST14 CCDC184 CYTH2 ARHGAP5 C17orf100 GINS1 EXD2 BCCIP ADGRA2 GGCX LINC02716 FGD1 CNP
CEP162 HMGB3 CHRNA5 AFG3L2 DRG2 FRMPD1 AK8 GSTZ1 CDK8 CHTF8 AFMID ETV5 ENTPD7 DUSP12 ADPRH ARL2 COX19 CKAP2L CCDC92 GOLGB1 NOPCHAP1 ANKS1A ARHGEF7 GPAT4 DDX50
GNAZ FBXO45 DZIP1L FDX2 BLOC1S5 CFAP184 EZH1 EXOC3 GOLM2 ALKBH4 COPZ1 ATP8A1 EXO5 DPY19L3 SGF29 FLJ13224 CORO1C ERG28 DNAI1 ARFGEF3 TMEM266 CCDC163 CAPRIN2 DFFB HES4
GTF3C6 HSPG2 QTMAN E2F7 AOPEP DISP1 DDX11 EPHA3 HOXD1 ADAMTSL4 DDX12P IFT57 GID8 DUSP18 C11orf91 DIDO1 DTX2 AKAP5 CCDC170 CIMIP6 HTT-AS AASDH HELQ SPMIP4 ENAH
COQ9 EXOC1 COPS2 CYB5R3 BABAM2 HSPE1 APBB2 DCHS2 ANKRD50 IFI27L2 FBXL18 CRLS1 GATAD2A AMIGO1 FSIP1 DCTD GUCD1 CIBAR1 CHAC2 GPRIN1 AAR2 ELP2 EIF4EBP1 ABCB4 ANXA7
FHIT ATP13A2 BRCA2 GEMIN8 HEATR5A PEX39 ANKRD35 ASS1 COX6B1 GLOD4 DEDD DARS1 APLF IKBKB AKT1S1 GPATCH4 ATP5MC1 AKR7A3 APIP BCL3 GINS2 CD99P1 ABHD4 AUNIP BTBD6
CD2BP2 FBXO47 UTP4 DPH5 C5orf34 DPY19L4 ABTB2 CEBPG ACACA AHSA1 PIMREG C1QTNF1 AVEN FGF14-IT1 BCAT2 CRIP2 IGF1R EDEM3 FAM162A ANAPC2 FKRP BLVRA C12orf42 CCDC171 CDK18
ACBD3 DHX30 AMOT ADGRG6 GEN1 HECTD1 DNAAF5 FAHD2B DEPDC1 SLC71A3P RUMY2 CYB5A ENTPD3 CFAP206 CYB5R2 HSBP1L1 BTBD8 GPR3 FBLL1 CSTPP1 EIF2B5 ATG101 FLT4 DDX23 ASAP1
GALNT3 C1orf50 ACAD11 FLYWCH2 ERCC8 CSTF1 DPP7 DNAJC18 C16orf46 CCNF HDHD2 CAST DOCK6 LY6S-AS1 CH25H ANXA2 AKTIP CMPK2 IL1RAP CPAP DNAJB5 ARHGEF16 EDN1 HSPD1 CDPF1
DYDC1 FIG4 DENND2C EBPL CYP51A1 EEF1E1 ICA1L FTL DCBLD2 GPR27 FIGNL1 CCS CSNK1G1 GADD45G ARHGAP42 DHRS1 HPS3 GINS3 CYB561A3 ALG3 CERCAM CCT6B YJU2 DLX4 AUH
CTTN HSPA4 ATXN7L2 BRWD1 CHST6 DIRC3 COPS4 AIDA ECHDC3 HASPIN VCF2 CRYGN ANKRD36 GTF2E1 DBNDD2 IGHMBP2 DYDC2 CREG2 FRG1 BMP6 FRRS1 FAHD2A DHRS12 ZNF875 DHDH
CERS6 CWC27 ADIPOR2 AGL CACNB4 ABL1 C3orf52 AP1S3 FARSB DCLRE1A ICAM1 EMC2 AKAP7 GABPB2 DHRSX ALDH18A1 BBS10 HDAC5 ARHGAP10 C1QBP ABRAXAS1 EIF3J DTD2 GLMP H2BC10
ACCS GIPC1 ATP5PD CFAP57 DCPS HADHA PLAAT5 ELMOD3 DACH2 GPATCH11 GPKOW CTHRC1 CCN2 ETV7 GPR19 HSD11B2 C1QL4 EIF3I ATP6V1D COX7A2 C5orf52 FNIP2 DTX3L CCRL2 TMEM250
ARVCF CCDC137 CBX2 CHSY3 BRD8 IFT81 MIMS1 EIF3B GEMIN6 BTBD9 ING3 ARPC1A GFRA3 CROT AURKAIP1 FAM156A DNAAF19 ALDOA ARMC5 SVBP ACP2 CIZ1 SMIM29 AP3B1 CFAP300
GPT2 HFE H4C8 EEF1G APTX ALDH1B1 CMAHP CCDC167 ENPP2 GPC3 CLTB H2BC6 ANKRD17 ENHO HOMER1 ANKRD39 CILP2 CENPC ARRDC1 HMG20B BSN ALG6 BCL2L10 C11orf65 BCAS3
CLSTN1 HPDL ATAD3A CCT7 FLVCR1-DT FGF22 HGS ATP8B2 AKR7A2 DCLRE1B DTNBP1 DBF4 FAM47E-STBD1 C18orf32 CAMK2N2 DLX6 CTNNA1 CLIP1 ANKDD1A ADNP FANCA ANAPC7 ABCC5 GJC3 COQ8A
ANAPC16 EPHB1 HENMT1 GBE1 DTL ABT1 DHRS7B COG5 HIVEP3 DHX40 ABCB10 CCDC14 CCDC157 DNAJC30 COG8 CCNQ CPSF4 ANKRD28 C21orf58 PHAF1 HMGN2 GYS1 GHR EIF6 C6orf52
DDIT4L FAM89A GTPBP4 FECH EPHA4 AKIP1 GTSE1-DT CASP12 AMZ2 ACADS ATP1A1-AS1 APLN CXorf58 FBH1 CCDC169-SOHLH2 CDC27 ANKRD33B ESAM ARC GLYR1 APOBEC3C DGCR8 HSPH1 CPSF7 DRAM2
ATOSA CABIN1 B3GLCT CCKBR ARMC7 ATAD3B CLTC CRADD EIF4H FSD1L INAVA HMOX1 ANAPC1 EBF1 GAB2 DNA2 CLPSL2 CINP FBXL2 ATP5MC2 DET1 HEMK1 FBXL6 GTF2F1 FAM76A
ASB3 TMEM267 DPH6 BSDC1 EVA1C FAM219A GK5 CCDC169 DGAT2 EMC3 GRPEL1 FAM24B CLPB ACTA2 BCAP31 RETREG2 CNTFR GK GUCY1A1 ICAM4 DHFR2 ANAPC15 MOSMO SELENOI CDC26
ETV4 DDX51 GOLGA7B ING4 ARHGAP31 DERL3 FLVCR2 ELAVL2 FRMD5 INAFM1 IGFBP6 FMO4 BMF CCT6A2P CTU1 GOT1 IFT25 GPR137B C2orf42 FLJ36777 CZIB AIFM3 B9D1 GSS CCNT2
CEP250 FPGT EXOC3-AS1 GRWD1 COA6 GTF3C5 ATOX1 CHM ANXA3 C12orf60 HNRNPA1P10 CEP152 GAS7 ELOVL3 SPACA9 ZNF22-AS1 GSN CDK5RAP1 IL6 BANF1 DYRK3 INTS5 EBP CAMTA2 ATP12A
AP1S2 CDKN2B-AS1 INKA2 CCDC124 GBA1LP COQ3 ATXN1L TLCD3A ABHD10 BACE1 CDIN1 MRNIP ADI1 ENPP4 GGN VMA22 BCORP1 ATP9B BMP1 FGD6 GTF2F2 COMMD4 DCAKD GTF3C1 CC2D1A
COL6A2 GSDMD CDCA5 CAPS2 HTT CYB5B RPP38-DT ACADM FBXL20 DNAJC28 IFFO1 CYP24A1 DSTN C6orf120 INTS4 HAUS5 GSPT2 CHCHD10 EMC7 HMGB2 ANKRD31 AFG3L1P BMP8A CDH24 COQ10B
H2AC15 FOXRED2 CFAP43 DAGLA CXCL16 TMEM121B ARL5B CDKL2 APBA1 HOPX ACVR2B DSCC1 B3GALNT1 RBIS APBB3 HAR1B GYG1 HOOK1 DLX2 DPY19L2P2 H2BC14 C3orf62 HIRA CFAP418 TSLIG3A
BAIAP2L1 CITED4 HIVEP2 NKAPD1 GPX3 AMMECR1L ELL2 DESI1 ARHGAP22 FRMD6-AS1 COL2A1 INTS9 ATP6V1C2 APEX1 ARMCX4 C8orf82 DMC1 CD302 DMAC2L DNAJC14 CNDP2 ABCD1 HSPA14 EDC3 FBXO4
COPB2 CPSF3 FBXO48 CCDC13 BCKDHB HSPA4L DCDC1 GATC CEACAM21 GPALPP1 TENT5B GPR176 BBS1 ADAMTSL5 ACTR10 ARHGAP12 CLDN11 FICD DRC4 GFM2 COQ4 APOM MRM2 ADA EXD3
BPGM POPDC1 CHFR COQ6 CCDC121 CRACR2A INPP4B CFAP210 PSMA3-AS1 DOCK7 ETFA BCS1L ARHGEF12 DBT C4orf46 CD320 ILDR2 COMMD2 CEP44 ERMAP GLCE C11orf71 CASP6 EGR3 ATG4A
ARL11 CCDC134 FAM114A1 CHMP4C ETF1 CRTC1 IDH1 FAM110C DMAC2 FHOD1 FAM161A ID2 ANPEP GSTO2 E2F6 ERP44 HEATR1 GPSM1 CCT2 GIPC2 IL15 ARL3 HCN3 DHRS4L1 AK7
EXOSC7 EP400 FAM217B CIAPIN1 ALG14 GTF3C3 ELMO2 FRMD4B GLB1L ARMC2 ALDH4A1 CHCHD5 DTWD1 CCDC181 GUSBP5 HDAC10 APOL6 ABCG4 FHOD3 FAM124B ATG4C ATP6AP1 GJA3 H2BC5 FRA10AC1
BBS9 CAMK2N1 EXO1 FANCE ETAA1 GAA COMMD6 C6orf62 FAM222A ARHGEF9 INTU ZNG1C CASC2 BRIP1 ADCY3 GADL1 ATE1 BNIP2 AREL1 ARHGEF10 HDX CAPN5 FBXL19-AS1 IKBIP GNRHR2
FAM168B ID1 CEP170 CDC25A CENPN GPX1 DYNC1I1 EEPD1 AHCYL2 ERV3-1 EXOC5 IDNK GFPT1 CLASP2 GDPD5 DUS1L CDK11A IFIT2 ANKIB1 GINM1 PCOTH ARL4A CHPT1 ARHGAP18 CDKN2AIP
DNAJA1 FEN1 ABL2 EPB41L5 CDC20B PSME3IP1 GHITM GPRASP1 ERMARD SPEN-AS1 AFAP1L1 ACBD4 CIRBP-AS1 FAU ATXN1 CNTNAP2 FBXO16 CDHR2 BYSL CMC4 DENND6B CFAP299 FAM201A ZBED11 CENPA
C11ORF48 GNG10 DTX4 ENTPD5 HNRNPUL2 SLC71A2 DNAJC11 EIF3D FXYD7 ERP29 ARHGAP11A BOP1 COPS7A ATP6V0D1 BCL7C FTSJ3 CLHC1 EFCAB7 CDK20 CDH23 AQR AP4B1 FANCI DOCK9 ATP5PB
CRISPLD2 ARSD CWC25 RUSF1 HLA-DRB5 DNAJB2 ACER3 FAM110B HADHB CMTM2 DOCK2 CD99L2 EPHB4 HOMEZ HTR6 IDI1 CCDC150 ASCC3 FABP3 IFT27 FAM66B AURKA EIF3L GSTCD CYSTM1
CERS4 BUB1 ILF2 BMS1 GPR68 FAM174B ARHGAP21 CTSO COBLL1 CDK5RAP2 GNL2 ACAT1 DDX31 CCT6A EEF1B2 DHRS11 ARL16 HEXIM2 AGRN EIF1B CEP126 ARPC4-TTLL3 BORCS7 ESD FIRRM
MCRIP1 GPR157 VPS35L CTH CCDC83 INTS15 FADS2 CCZ1 NDUFAF8 CD58 C19orf44 COMMD3-BMI1 CAPNS1 HEBP2 BET1 INTS12 CD70 FKBP9 GPBP1L1 ERCC4 AK5 PATJ COL27A1 CYRIB CPNE2
HMMR HROB COX16 CACHD1 AADAT AHI1 HOOK2 EIF1AY GALNT10 INSM2 DNAI7 FLVCR1 DNM1P46 GTF2IRD1 BCKDK FARS2 CTSH FAM47E ANKRD42 FAM81A GRK5 DNAJC4 HSD17B4 GTF2H5 IKZF5
HILPDA CYB561D2 GPR101 B3GNT3 ALKBH8 ATP5PF CD274 ACAD10 BABAM1 GALNT7 BTF3 IL12RB1 DLX1 ADCK2 CACFD1 ABHD17C C9orf72 GFPT2 COPG2 EIF5B CDC23 AP3B2 HBEGF EMSY ELOF1
HSDL2 GSAP HSD17B14 DUSP14 FADS6 POFUT3 HSD17B11 ATF6 ASF1A ABHD11 FOXM1 IGF2BP2 ASPHD1 ANKLE2 HNRNPA1L2 AUP1 DOC2GP IGFBP7 FERMT2 B9D2 CEP57 ART5 PUDP HMCES DOCK5
CIDEB MIR3667HG ACOX1 BPNT1 GFRA2 FBLN7 DNASE1L1 CDK5R2 IFT52 CDO1 GUSBP2 CLYBL DDX59 ATP5F1A IK CCDC82 EID1 AARS2 ATG5 EFNB3 ERCC6 ASPHD2 ARMC3 CASD1 C1orf159
GBX1 DGKA HARS1 CBX6 ERCC6L2 AMZ2P1 CFAP46 ASB13 ALDH6A1 GNAL ADPGK IMMP1L ATRX IL12A ERLIN2 ZFTA CDS1 FLJ30679 CFAP119 CDK9 LTAP1 ANKRD20A5P CARF CLCN3 ARHGAP23
CENPBD1P HAUS2 ADAT2 FZD4 AMN1 CLOCK CXCL2 ILF3 DGCR6L BRCC3 ALDH3A2 DCAF8 GPS1 EMP1 FBXO30 GEMIN4 FBXO15 CACTIN EIF4E2 DMAP1 FAM124A C14orf93 LINC02908 ASAH2B ANKRD36BP2
EFCAB10 INTS3 BCAS4 FREM3 DNAJC27 HFM1 DAP DHFR CENPE CORO1B HSD17B12 ABO EEF1A2 CCDC43 PAXX E2F5 IL17RD HAT1 HDAC3 ANKMY1 CCNG1 DXO ATF4 CENPU EXOSC5
C2orf76 ARMC9 GLIPR2 FAM153CP HSPBP1 DTWD2 EIF2B1 HEXA HAVCR2 COL13A1 HELZ2 GLMN H2BC18 GINS4 CLGN SLF1 CCDC110 DERA GBP1P1 CALCOCO1 H2BC21 CFAP263 HLCS HLF CYFIP1
ARFGAP1 FANCD2 ANKRD29 HPF1 ARID3A GMDS GRAMD1C APOO FBN1 ARIH2 EDF1 DCAF4 CFAP36 AKAP10 CYS1 QNG1 FDXR FMNL2 ARHGAP33 FGGY FRZB EYA3 CCDC40 IFT74 CPT1C
ADM C17orf107 CWF19L2 F11R GRTP1 ALS2 ACO1 ARSJ PGCKA1 ACSM3 FST GRHPR DGKZ DLD EMILIN2 AASS ABI2 GSTM1 AIMP2 GKAP1 H4C3 GUSBP4 FAM168A BRF1 FAM3A
ADARB1 GALNT6 ARFGEF1 DRD1 CPEB1 DOK1 LINC02693 ATG4B RTL8A PRXL2C ERLEC1 CENPW ADGRA3 EFNB2 CFAP20DC BAIAP2 ATP6V1E1 DNAJC19 EPB41L2 HMGA2 ADAM15 H2BC26 FAM216A COG6 ATP1B3
IL27RA CNKSR3 JPT2 CPPED1 AP1B1 ANO10 BCL7A DUSP19 ATOSB TOP6BL GLB1L3 GATB DHCR24 AGPAT5 DIPK1A GPER1 ARMC6 FAAP100 DACH1 FMO5 ARPC4 ADAMTS7 GPR135 EAF2 IFNAR1
E2F1 DACT1 ICE1 HDHD3 HMGCR H2BC9 BZW2 DNAH6 ALOX5 DEPDC7 DLAT FAM78B GMPPA CRBN C14orf132 CRIP3 HPCAL4 CDK10 ATP6V1F DAGLB CST3 ACIN1 GUF1 BTAF1 CLASP1
DZIP3 INO80C FEZ2 HBM HAPLN3 DTYMK CFAP58 HSPA12A LINC02913 HMOX2 ATF7IP2 BMPR1A FN3K ETNK2 CEP350 ANKMY2 DEGS2 CDC37L1 DPP8 BBS12 HMGCS1 HECTD4 DCUN1D2 ACTN1 FAM174A
BIN3 CD40 FA2H CHUK CGN FAM171A2 COX15 BCDIN3D VPS50 ENPP5 INPPL1 ELMOD2 DNAJC27-AS1 DNAJC13 HIPK2 DYNLRB2 CCPG1 FABP5 HERC6 CSRP2 CES2 STMP1 CPLANE1 ADCK1 CDYL2
AK9 GNAQ APPBP2 CLCN7 ERRFI1 CHRNB4 GALNT11 FGF18 ADRA2A AEBP1 CLDN1 HNRNPA1 ABCC4 BRD7 DCAF17 BNIP1 DLGAP5 FEM1A IFT172 FCF1 CYB5R1 FZD9 CIB2 FPGT-TNNI3K ALKBH3
HACD1 EMX1 ACAD8 IFT38 GCLM BAMBI ERG ANKRD18B GAPDH FHIP1B GFOD2 ATP11A H6PD ALG1 GALE C15orf40 BCL6B GOLT1B CCDC185 GALNT12 C1D EHHADH DLL1 CXCL3 ACTG1
HCG25 RNF32-DT GAPT CWC15 C22orf23 C15orf61 ATG7 ANAPC13 IFNLR1 CNOT11 EFTUD2 AIFM2 GPRC5C ENSA HEXA-AS1 CCDC6 GPR153 CTSL BICDL1 CHST2 CD180 ECHDC2 CAMK1 CCDC51 CAMSAP2
CAMKV BMP2K DGKE DENR CIDECP1 FOXRED1 C2CD2 BCL2L12 ATG9A GPA33 ARHGAP26 CHN1 IFT22 GON7 CNTLN SPMAP1 HCCS CEP83 CYP46A1 IFI44L BORA ADAMTS6 AHCTF1 EEFSEC ERCC2
EOMES GTPBP10 GGH DNER ING2 FAM219B ABTB1 FAM50B BEND5 DYNC2LI1 GNAO1 COG1 CLN6 EFHD1 AGO1 ALG8 GBP4 GXYLT1 FAM114A2 FBXO41 CEACAM1 ALKBH1 AOX1 DYNC2H1 ACY1
ATG3 RAMAC HIBADH CALR3 C2CD4C GTF3C4 BSCL2 EGR4 CDCA2 FBXO25 TOGARAM1 C3orf80 C2CD5 CYP2U1 CCSAP GNMT CKLF POLR1G ARSA CLEC7A CMSS1 ADAM23 CHKB-CPT1B FDPS HDAC11
FN1 CDKL5 ECD EHD3 CHERP AIG1 DHCR7 IP6K1 C19orf47 CYTH3 MIMS2 ANKRA2 H2AC25 GNPDA2 CCNB1 B3GNT4 EFR3B GNL3 CFAP61 DPCD FZD5 ECHDC1 ASAP3 FAR1 C11orf24
DNAL4 HMSD CASP8AP2 CCDC63 ADGRE1 FBXW2 BCL9 ANTKMT DCBLD1 CDK2 CLSTN3 ICOSLG HAX1 GPC1 ADK HACD2 GTF2H2C CDC20 DEPDC1B F2R IFT20 CEP72 SIRAL1 FNBP1L GGA1
DLG5 EPB41 BEND6 IL18BP DTX1 CR1L DDX19A ATF5 AGTPBP1 ABLIM3 EMC8 DPY30 GOSR2 HELLS GAN BOLA3 FANCF C8orf33 GLB1L2 DNAJB4 RIMOC1 DPY19L2P4 GSTM2 HIP1 BLOC1S2
DCP1A CARD10 ANXA4 GAPVD1 DORIP1 CERKL DCHS1 DAPK2 CHAC1 ATXN7L1 DPEP2 CCDC87 HSD17B7 GEM BMPER AP5Z1 INPP5K BBS2 DUSP23 C5orf63 AIF1L FAM86DP CHCHD1 ASB8 CFAP276
CENPO WASHC2A ERAL1 ABCG2 ERBIN AGK FAM133B DIP2A HBP1 ALYREF GLT8D1 APMAP GPATCH3 ERO1A ECE2 C1orf74 FGFBP2 ARHGEF5 CNIH1 CKLF-CMTM1 BMS1P4 CLNS1A BOLA3-DT CCDC38 ANKS3
ERCC6L ATP10D CACNA2D2 CHGB DNPEP CPNE8 CCDC15 DNAH7 AMACR ECI2 HUNK ANKRD40 CCDC138 CDK19 B3GALNT2 DHRS4 INO80 GTSF1 ACTR3C CTSF BUB1B EMC6 CBY1 GMPR ALG2
B4GALT5 C8orf58 CEP170B GLRX5 FAM66C BATF3 HEYL DGKH ARMH4 DEMA1 DACT3 CTNNAL1 CYBA CABYR CSTF2T AMDHD1 CCNK ECRG4 CEP68 GNA12 ANKRD49 CHD8 SPRING1 CLIP3 CENPQ
CHKB GORAB CMTM4 BRCA1 GPRC5A CEP89 DHDDS HOXA4 CKAP4 ILRUN HMBS CSTF2 FAM149B1 AP5M1 GALK2 ARL4D ARHGAP1 ADCK5 FOXJ1 CYB561 ARSK ARL6 BBOF1 FBF1 WHRN
ADISSP COXFA4L3 GCOM1 ANKRD13D CELF6 FRAT2 BOD1L1 COX11 GOLGA8B CFAP70 GPN3 FOXC1 DMXL2 ALG10 ACSL1 CENPP DNAJA2 BMAL2 GSTT1 CASTOR3P GJA4 FAM161B ARMC8 COX4I1 ANXA2R
GTF2H2C_2 ADH5 INVS TWNK CTNS ZNG1E DGCR5 ASPH HMCN1 GPS2 HNRNPH2 CNOT7 EIF2AK3 CEP192 DHX29 FBXW8 GAS6 HSP90B1 GIPR APOOL CD109 CEP290 ATOH8 CKS2 ANKRD36B
ANKRD11 AMER1 ATG2B HDLBP COMMD3 DRG1 GCA PHETA2 ATG16L2 EFCAB13 ELMOD1 FHIP1A EIF1AD HIGD2B FAM13B GFER HOMER2 BAG1 ARL2BP ACOT8 DDX11L2 CFAP44 ABAT GTSE1 HECW2
ACADSB HDAC6 EPHX2 GIPC3 HJURP EXTL3 EPC2 CTSZ DPYSL2 BTN2A3P FAAH ALDH2 DCUN1D3 CRK GGACT FERRY3 ATP5F1C C1R BLZF1 FCSK ALS2CL DCTN5 C19orf38 H4C15 C12orf56
GANC GPRC5B SLC71A1 ARAP3 B4GALNT3 DCUN1D1 HERC2P2 ADCY6 FCHSD2 CNPY4 FAF2 CLBA1 FKTN ZNG1B DHRS4L2 FTCDNL1 DDX20 DNPH1 DOLK NOCT ANKRD26 ADAT1 CFAP410 IFIT1 CPOX
ENOX1 DDX55 HDAC1 COPG1 FAIM2 CCDC34 ALG10B ARG2 GART CMC1 GPR63 ACHE AFTPH GMPPB ASIC1 ANKRD16 COCH EPB41L4A CDCP1 VCF1 COL5A1 GRB2 GULP1 ARF4 CEP131
GFM1 GNS AGO3 GRM8 ACAP3 EMID1 ARIH2OS DNMT3A ASRGL1 HSF1 ACY3 CRYL1 GLI4 HEATR5B CDCA7L DIAPH3 INTS10 CEP19 HNRNPUL2-BSCL2 DOCK3 ERBB3 ACAT2 DYNLRB1 BTF3L4 ARHGEF39
GNG11 IGF2BP1 BRPF3 DDX18 ING5 BST1 DGUOK DDX52 AMOTL2 DPYSL4 ELP4 HSD11B1 CAPN10 HCFC2 DKC1 CAPN15 BSN-DT CFL1P1 CIT ERBB2 GNAO1-AS1 DDX41 FLT3 FBXO10 CEBPZ
YJU2B APH1B FGFR4 CHLSN ESPL1 FLT1 ACBD5 CDKN2B FAM151B EEF1DP3 AGPAT4 EARS2 ENPP1 CELSR2 FAM171B GLS2 ADAM22 C1orf53 SLIRP-OT1 GIN1 H2BC11 IFT122 ARL6IP6 BMP3 RETREG1
IBA57 CTNNBL1 H1-0 ASF1B AKR1B1 C17orf75 FAM86EP EDEM2 C1RL CDIPT DSG2 INSR CNIH3 DZANK1 GNAI3 C5orf22 CELSR1 FMC1 GGCT G0S2 EIF2AK4 ARF5 GRK3 ANKRD20A11P ARMCX5-GPRASP2
CIAO2B CDK11B FAM204A ELFN2 GPC2 ENDOV DKFZP434A062 CYP4F22 ATP1B2 CAMSAP3 CLIC3 HERC5 CHIC1 FAM91A1 FTO ACSS1 ATP6V1C1 CYB5D2 ARHGEF40 DNAH10 BAG5 ENDOD1 BLM ACAD9 GOLPH3L
COX20 CKS1B CYP1A1 CA13 EOGT CLTCL1 PRXL2A ANKZF1 DPY19L2 CDC42BPA HAS3 IFI6 DIS3 CBR4 H2AC11 IARS1 NIBAN3 AFF1 ANKRD18DP BEX2 BRAP ARHGEF3 ALDH1L2 BRIX1 CFDP1
ACTB HAAO CHMP1A ENGASE GOLT1A INPP5F ARID4A FAM86C1P CCDC39 CC2D2B CPSF2 AQP11 DSEL AP5S1 ARL2-SNX15 BROX FASTKD3 MTNAP1 FLJ22184 CBX3 ATF2 COQ5 IGFBPL1 CCDC174 HERC3
DHPS DTD1 DDX42 PGGHG CSTB CLU CYP2J2 HNRNPL C16orf95 GCC2 AKR1A1 GPSM2
